Human Exc L5-6 FEZF2 FILIP1L
Homo sapiens, Enrichr library Allen Brain Atlas 10x scRNA 2021

Set type: marker genes of a cell type
Resource: https://portal.brain-map.org/

Up-regulated or higher (178):
ACADSB ACOX1 ACTR1B ADAM11 ADCY5 AGAP3 AGPAT5 ANKAR ANKDD1A ANKRD18DP APIP ARHGAP27P1 ARNT ATG16L1 ATXN2L BORCS5 BTBD1 CACNG7 CCND3 CENPW CEP295 CEPT1 CHD8 CHIC2 CNTNAP1
CNTRL COPB1 CPO CREM CRLS1 CSGALNACT2 CYP4X1 DCAF7 DCAKD DCP1A DCTN4 DDX3X DDX46 DELE1 DENND11 DENR DROSHA ECHDC1 EDC4 EDRF1 ENSA FAM153A FAM66D FASTKD2 FBXO38
FERRY3 FILIP1L FLOT1 FOXK1 FRA10AC1 FTCDNL1 GALNT9 GFM1 GK GLB1L3 GLIS1 GLS2 GOSR1 GPCPD1 GPR162 HADHB HARS1 HDAC3 HDLBP IDE IFNAR2 IFT25 IMMP1L INTS8 ITGAV
JAKMIP3 KDM5C KIF27 KLHL22 LOC101927080 LOC101927400 LOC101927468 LOC101928451 LOC102723390 LOC105373568 LOC105374497 LOC105377211 LOC105379252 LOC202181 MAK MARK4 MRI1 MRPS25 MSRB3 MTOR NAB1 NEURL1 NHLRC2 NPIPA1 NT5C3A
NUP98 PARG PCNT PCSK7 PDE4A PGBD1 PMS2P5 POLR2J3 PPIP5K1 PPP2R1B PPP2R5B PPP4R3A PTPDC1 PXYLP1 RAB12 RAB14 RALA RAP1B RARS1 RELL2 RHOT2 RIMKLA RO60 SCARA3 SEC16B
SEC61A2 SENP2 SH3BP5 SLC12A8 SLC18B1 SLC30A7 SLC7A6 SLC9D1 SLF2 SMURF2 SNX1 STAG2 STAM2 STX17 SYT12 TACC2 TATDN1 TATDN3 TBCEL TIPRL TM9SF2 TMED8 TMEM161B TMEM184B TMEM68
TMEM87A TNFRSF21 TRMT61B TUT7 TYW1B UAP1 UBE2G1 UHMK1 USP37 USP8 UTP4 UXS1 VIPR1 WDR20 XIST XRN2 XYLB YTHDC1 ZC3H15 ZFR2 ZFYVE27 ZNF133 ZNF273 ZNF302 ZNF664-FAM101A
ZNF736 ZSCAN25 ZYX

Down-regulated or lower (8):
- SRGAP3 (SLIT-ROBO Rho GTPase activating protein 3)
- GRM7 (glutamate metabotropic receptor 7)
- SPOCK3 (SPARC (osteonectin), cwcv and kazal like domains proteoglycan 3)
- ST6GALNAC5 (ST6 N-acetylgalactosaminide alpha-2,6-sialyltransferase 5)
- NTM (neurotrimin)
- PTPRK (protein tyrosine phosphatase receptor type K)
- CAMK2N1 (calcium/calmodulin dependent protein kinase II inhibitor 1)
- FRMD5 (FERM domain containing 5)
